Gene list: Zollinger-Ellison syndrome
Species: Homo sapiens
Database: Enrichr library Rare Diseases GeneRIF ARCHS4 Predictions
Set type: genes associated with a disease
Resource: https://www.ncbi.nlm.nih.gov/gene/about-generif

Genes (200):
ABL1, AC004381.8, ACACA, ACIN1, ACP3, ACSM1, ACSM3, ADAMTS5, AGAP6, AKT1, ANAPC2, AP3D1, AR, ARID1A, ASPN, ASXL1, ATG101, ATN1, ATXN2L, BAG6, BCAM, BMP1, C1QTNF3, C1QTNF5, C1R,
C1S, CAD, CAPNS1, CHERP, CHKB, CIC, CIZ1, CLASRP, CLDN10, CLDN2, CLPTM1, CLUH, CNOT12, CNOT3, CORO1B, CPSF1, CTD-2583A14.11, CWH43, CYTH2, DAG1, DCBLD1, DCN, DDX54, DEFB1, ECHDC2,
ECM2, EEF2, EHMT1, EIF4G1, ENPP3, EPHB4, ERF, FASN, FBRSL1, FBXL19, GAA, GANAB, GCN1, GIGYF1, GTF3C1, HCFC1, HDAC7, HNRNPA1P76, HNRNPUL1, HSF1, HYOU1, INO80E, INPPL1, INTS1, ITPR3,
JUP, KAT2A, KDM1A, KHSRP, KLK2, LARP1, LIF, LRP5, LSR, LTBP3, MARK2, MAZ, MC1R, MED24, MFAP5, MMP10, MMP26, MOGS, MTA1, MYBBP1A, NCOR2, NELFB, NME4, NUMA1, ODAM,
OGFOD1P1, P4HB, PCNX3, PDIA4, PDRG1, PGBD5, PHRF1, PIAS4, PIEZO1, PIP4K2C, PIP5K1C, PLPP1, PLXNB2, PMEPA1, POLD1, POLRMT, PRG4, PRKCSH, PRPF8, PRR12, PRRC2A, PRRC2B, PTBP1, PTHLH, PTPN23,
PTPRF, RAI1, RALGAPA2, RASGRP1, RAVER1, REXO1, RNF26, RP11-106E7.1, RP11-175B9.2, RP11-216N14.7, RP11-21M7.2, RPS3AP14, RUSF1, RXFP1, SACK1H, SAMD4B, SCAF1, SCAP, SCARA5, SCRIB, SCYL1, SEC16A, SEMA3C, SERINC2, SERPINA3,
SERPING1, SETD1A, SETD5, SF1, SF3A2, SIPA1L3, SLC19A1, SLC2A4RG, SLC38A10, SLC39A7, SLC45A3, SLC4A2, SLCO2A1, SMPD4, SNRNP70, SPON2, SPTBN2, SRCAP, SREBF1, SRRM2, STRN4, SUPT5H, SUPT6H, SYMPK, SYVN1,
TAF1C, TANC2, TAOK2, TBC1D9B, THOP1, TMED9, TMEM214, TMEM259, TMEM63B, TRIM28, TRPM8, U2AF2, UBA1, UBTF, UPF1, VARS1, VIL1, VWA1, WNT2, ZC3H7B, ZNF513, ZNF558, ZNF598, ZNF777, ZSWIM8
